Gene list: REACTOME_MTOR_SIGNALLING
Species: Homo sapiens
Database: MSigDB 2026.2.Hs, Reactome pathways
Description: MTOR signalling
Exact source: R-HSA-165159

Members (52):
- LAMTOR3 (late endosomal/lysosomal adaptor, MAPK and MTOR activator 3)
- MOV10 (Mov10 RNA helicase)
- STK11 (serine/threonine kinase 11)
- LAMTOR1 (late endosomal/lysosomal adaptor, MAPK and MTOR activator 1)
- LAMTOR4 (late endosomal/lysosomal adaptor, MAPK and MTOR activator 4)
- AGO4 (argonaute RISC component 4)
- MTOR (mechanistic target of rapamycin kinase)
- AKT2 (AKT serine/threonine kinase 2)
- STRADB (STE20 related adaptor beta)
- RRAGB (Ras related GTP binding B)
- TSC2 (TSC complex subunit 2)
- PRKAA1 (protein kinase AMP-activated catalytic subunit alpha 1)
- RHEB (Ras homolog, mTORC1 binding)
- LAMTOR5 (late endosomal/lysosomal adaptor, MAPK and MTOR activator 5)
- AKT3 (AKT serine/threonine kinase 3)
- SLC38A9 (solute carrier family 38 member 9)
- PRKAG1 (protein kinase AMP-activated non-catalytic subunit gamma 1)
- RPTOR (regulatory associated protein of MTOR complex 1)
- EIF4EBP1 (eukaryotic translation initiation factor 4E binding protein 1)
- RRAGC (Ras related GTP binding C)
- EIF4B (eukaryotic translation initiation factor 4B)
- AKT1S1 (AKT1 substrate 1)
- AGO3 (argonaute RISC catalytic component 3)
- PRKAG2 (protein kinase AMP-activated non-catalytic subunit gamma 2)
- TNRC6A (trinucleotide repeat containing adaptor 6A)
- EIF4E (eukaryotic translation initiation factor 4E)
- TSC1 (TSC complex subunit 1)
- PRKAG3 (protein kinase AMP-activated non-catalytic subunit gamma 3)
- AGO2 (argonaute RISC catalytic component 2)
- PRKAB2 (protein kinase AMP-activated non-catalytic subunit beta 2)
- MLST8 (MTOR associated protein MLST8)
- AKT1 (AKT serine/threonine kinase 1)
- FKBP1A (FKBP prolyl isomerase 1A)
- MIR142 (microRNA 142)
- PRKAA2 (protein kinase AMP-activated catalytic subunit alpha 2)
- TNRC6B (trinucleotide repeat containing adaptor 6B)
- AGO1 (argonaute RISC component 1)
- CAB39 (calcium binding protein 39)
- PGK1 (phosphoglycerate kinase 1)
- STRADA (STE20 related adaptor alpha)
- TNRC6C (trinucleotide repeat containing adaptor 6C)
- LAMTOR2 (late endosomal/lysosomal adaptor, MAPK and MTOR activator 2)
- RRAGD (Ras related GTP binding D)
- PRKAB1 (protein kinase AMP-activated non-catalytic subunit beta 1)
- EIF4G1 (eukaryotic translation initiation factor 4 gamma 1)
- RPS6KB1 (ribosomal protein S6 kinase B1)
- RRAGA (Ras related GTP binding A)
- YWHAB (tyrosine 3-monooxygenase/tryptophan 5-monooxygenase activation protein beta)
- RPS6 (ribosomal protein S6)
- PPM1A (protein phosphatase, Mg2+/Mn2+ dependent 1A)
- CAB39L (calcium binding protein 39 like)
- EEF2K (eukaryotic elongation factor 2 kinase)
